Organism: Saccharomyces cerevisiae
Source: YeastEnrichr library PPI Hubs BioGRID 2018
Set type: interaction partners of the named gene

Genes (53):
UBP13, MAK21, FIN1, RVB1, SNL1, BUD14, TIF5, IRC20, EGO4, RPN11, PUF3, GIS2, DHH1, RLI1, SSB2, RPL2A, BRX1, NOP15, SSB1, RNA14, SRO9, SHR3, YTM1, RAI1, NOG2,
RKR1, OM14, HCA4, NOC4, BFR1, VID24, GID7, NOC2, RLP7, FUN12, OTU1, TOM1, RPL35A, VID30, NAF1, SEC31, YRA1, ULP2, ORC1, CDC28, BCY1, CIC1, TMA108, RRP17, RVB2,
RPB3, KAP123, PRE1

Gene list: RPL13A
